Organism: Homo sapiens
Source: DisGeNET, all sources
Class: Sign or Symptom

Score below 0.1, mostly text-mined (34):
TGFB1, MSTN, MIR21, AGT, IL6, PDGFRB, ACTB, ALPL, ARG1, TSPO, CAV1, CHRM3, CCN2, CTNNB1, DCN, DMD, FHL1, FRG1, CXCL8, SERPINE1, SMN1, SMN2, TIMP1, UTRN, VCAM1,
DYSF, RIPK3, DUSP10, SIRT1, TLR9, SMOX, LAMA1, MIR122, MIR675

Disease: Muscle fibrosis
UMLS: C0877009
